regulation of phosphate transmembrane transport
Candidozyma auris, Gene Ontology annotations

Any process that modulates the frequency, rate or extent of phosphate transmembrane transport.

Identifier: GO:2000185
Synonyms: regulation of phosphate membrane transport
Parent terms: is a regulation of phosphate transport; is a regulation of transmembrane transport
Regulates: regulates phosphate ion transmembrane transport
Aspect: biological process
Evidence codes: IEA electronic annotation

Genes annotated directly (1):
- B9J08_002341: acts upstream of or within, IEA
